# TP73 (tumor protein p73)

Organism: Homo sapiens
Source: DoRothEA
Confidence scale: A (highest, curated) to E (lowest, predicted from motifs or co-expression)

Confidence C, negative mode of regulation (1):
- TERT (telomerase reverse transcriptase)

Confidence C, positive mode of regulation (41):
ABCA13, ADGRG1, ADGRV1, BBC3, CABLES1, CARMIL1, CCDC88C, CDK1, CDKN1A, CEP68, CLIP1, DGKZ, FHOD3, FOXK2, FRMD6, HIPK2, KCNJ15, LGR6, MDM2, MDM4, MEGF6, MVB12B, MYO5A, NDST1, OSBPL9,
PLAC8, PMAIP1, POU2AF1, RAPGEF4, RBM47, RIN3, SASH1, SBF2, SPIDR, SYNE1, TCF4, TLE4, TP53, UBASH3B, VAC14, VAV3
